Organism: Drosophila melanogaster
Source: FlyEnrichr library GO Biological Process 2018
Set type: genes annotated to a Gene Ontology biological process

Genes (12):
- cad (caudal)
- wol (wollknaeuel)
- btsz (bitesize)
- Rho1 (Rho1)
- dl (dorsal)
- sna (snail)
- fliI (flightless I)
- ric8a (ric8a)
- Pld (Phospholipase D)
- shg (shotgun)
- twi (twist)
- cta (concertina)

Gene set: gastrulation with mouth forming first (GO:0001703)
